GO0010862 positive regulation of pathway restricted smad protein phosphorylation
Homo sapiens, miEAA, miRWalk GO mature

microRNAs (63):
hsa-let-7a-5p hsa-let-7b-5p hsa-let-7c hsa-let-7c-5p hsa-let-7d-5p hsa-miR-1-3p hsa-miR-100-5p hsa-miR-101-3p hsa-miR-10a-5p hsa-miR-10b-5p hsa-miR-122-5p hsa-miR-124-3p hsa-miR-128-3p hsa-miR-129-5p hsa-miR-130a-3p hsa-miR-130b-3p hsa-miR-140-5p hsa-miR-142-3p hsa-miR-146a-5p hsa-miR-148a-3p hsa-miR-148b-3p hsa-miR-155-5p hsa-miR-15a-5p hsa-miR-16-5p hsa-miR-17-5p
hsa-miR-181c-5p hsa-miR-182-5p hsa-miR-186-5p hsa-miR-18a-5p hsa-miR-192-5p hsa-miR-197-3p hsa-miR-199a-5p hsa-miR-19a-3p hsa-miR-19b-3p hsa-miR-204-5p hsa-miR-20a-5p hsa-miR-21-5p hsa-miR-210-3p hsa-miR-215-5p hsa-miR-22-3p hsa-miR-224-5p hsa-miR-24-3p hsa-miR-26a-5p hsa-miR-26b-5p hsa-miR-29a-3p hsa-miR-301a-3p hsa-miR-302c-3p hsa-miR-31-3p hsa-miR-335-5p hsa-miR-342-3p
hsa-miR-34a-5p hsa-miR-376a-3p hsa-miR-376a-5p hsa-miR-454-3p hsa-miR-455-3p hsa-miR-483-3p hsa-miR-633 hsa-miR-7-5p hsa-miR-744-5p hsa-miR-92a-3p hsa-miR-93-3p hsa-miR-93-5p hsa-miR-98-5p
